# Ras guanine-nucleotide exchange factors catalytic domain

Organism: Homo sapiens
Source: Harmonizome dataset InterPro Predicted Protein Domain Annotations
Set type: protein domain
Association: protein-protein domain associations by sequence similarity to domain signatures
Measurement: association by computational motif search

Genes (30):
- BCAR3 (BCAR3 adaptor protein, NSP family member)
- KNDC1 (kinase non-catalytic C-lobe domain containing 1)
- PLCE1 (phospholipase C epsilon 1)
- RALGDS (ral guanine nucleotide dissociation stimulator)
- RALGPS1 (Ral GEF with PH domain and SH3 binding motif 1)
- RALGPS2 (Ral GEF with PH domain and SH3 binding motif 2)
- RAPGEF1 (Rap guanine nucleotide exchange factor 1)
- RAPGEF2 (Rap guanine nucleotide exchange factor 2)
- RAPGEF3 (Rap guanine nucleotide exchange factor 3)
- RAPGEF4 (Rap guanine nucleotide exchange factor 4)
- RAPGEF5 (Rap guanine nucleotide exchange factor 5)
- RAPGEF6 (Rap guanine nucleotide exchange factor 6)
- RAPGEFL1 (Rap guanine nucleotide exchange factor like 1)
- RASGEF1A (RasGEF domain family member 1A)
- RASGEF1B (RasGEF domain family member 1B)
- RASGEF1C (RasGEF domain family member 1C)
- RASGRF1 (Ras protein specific guanine nucleotide releasing factor 1)
- RASGRF2 (Ras protein specific guanine nucleotide releasing factor 2)
- RASGRP1 (RAS guanyl releasing protein 1)
- RASGRP2 (RAS guanyl releasing protein 2)
- RASGRP3 (RAS guanyl releasing protein 3)
- RASGRP4 (RAS guanyl releasing protein 4)
- RGL1 (ral guanine nucleotide dissociation stimulator like 1)
- RGL2 (ral guanine nucleotide dissociation stimulator like 2)
- RGL3 (ral guanine nucleotide dissociation stimulator like 3)
- RGL4 (ral guanine nucleotide dissociation stimulator like 4)
- SH2D3A (SH2 domain containing 3A)
- SH2D3C (SH2 domain containing 3C)
- SOS1 (SOS Ras/Rac guanine nucleotide exchange factor 1)
- SOS2 (SOS Ras/Rho guanine nucleotide exchange factor 2)

Link: https://www.ebi.ac.uk/interpro/entry/IPR001895
